Organism: Gallus gallus
Source: Gene Ontology annotations
Aspect: biological process
Evidence codes: IBA biological aspect of ancestor; IEA electronic annotation; ISS sequence or structural similarity

Genes annotated directly (4):
- NGLY1 (N-glycanase 1): involved in, IEA; IBA; ISS
- A0A8V0ZH27: involved in, IBA
- FBXO2 (F-box protein 2): involved in, IBA
- MANBA (mannosidase beta): involved in, IBA

Genes annotated directly: involved in, IEA (6):
- NEU2 (neuraminidase 2)
- STT3B (STT3B, catalytic subunit of the oligosaccharyltransferase complex)
- MAN2B2 (mannosidase alpha class 2B member 2)
- GLB1 (galactosidase beta 1)
- EDEM3 (ER degradation enhancing alpha-mannosidase like protein 3)
- NEU4 (sialidase 4)

Further genes annotated to more specific terms (19):
ADAMTS12, ADAMTS20, ADAMTS4, ARSB, EDEM2, GNS, GPC1, GUSB, HEXA, HEXB, HGSNAT, HPSE, HYAL1, IDS, IDUA, NAGLU, SGSH, SULF1, SULF2

GO term: glycoprotein catabolic process
The chemical reactions and pathways resulting in the breakdown of a glycoprotein, a protein that contains covalently bound glycose (i.e. monosaccharide) residues; the glycose occurs most commonly as oligosaccharide or fairly small polysaccharide but occasionally as monosaccharide.
Identifier: GO:0006516
Synonyms: glycoprotein breakdown; glycoprotein catabolism; glycoprotein degradation
Parent terms: is a glycoprotein metabolic process; is a protein catabolic process; is a carbohydrate derivative catabolic process
Child terms with annotated genes: proteoglycan catabolic process (19); ubiquitin-dependent glycoprotein ERAD pathway (1)
